Gene group: U7 small nuclear ribonucleoprotein particle (U7)
Species: Drosophila melanogaster
Database: FlyBase gene groups
Identifier: FBgg0000628
Parent terms: subgroup of Histone mrna 3' end processing factors (HPF); subgroup of Small nuclear ribonucleoprotein particles (SNURPS)

Members (8):
- Lsm10 (Lsm10)
- Lsm11 (Lsm11)
- SmB (Small ribonucleoprotein particle protein SmB)
- SmD3 (Small ribonucleoprotein particle protein SmD3)
- SmE (Small ribonucleoprotein particle protein SmE)
- SmF (Small ribonucleoprotein particle protein SmF)
- snRNA:U7 (small nuclear RNA U7)
- SNRPG (Small nuclear ribonucleoprotein G)
